Disease: Agammaglobulinemia-skin involvement-failure to thrive syndrome
Species: Homo sapiens
Database: Orphanet rare diseases and associated genes
Identifier: ORPHA:693627
Parent terms: is a Syndromic agammaglobulinemia; is a Immune deficiency with skin involvement

Associated genes (1):
- SLC39A7 (solute carrier family 39 member 7): disease-causing germline mutation(s), PMID:30718914
